# PMC10055465-media-2.xlsx-ST15-Supplementary Table 15 Bonferroni-significant Results Of MAGMA Gene Based Association Analyses EA - P 2 67E-06 0 05 18702 Genes AA - P 2 63E-06 0 05 18976 Genes TEAD1

Organism: Homo sapiens
Source: Enrichr library Rummagene transcription factors
Set type: gene sets mined from supplementary tables of open-access papers
Resource: https://rummagene.com/

Genes (182):
DEFB136, FILIP1, NEK4, CDHR4, PCGF6, CTNNA2, PPP6C, MAML3, FOXP1, NICN1, ZNF585A, ITIH1, TMEM165, SLC45A4, UBE3D, ATP5MK, NLRC4, BLK, TCTA, KAT8, ZWILCH, SLC35F6, SDK1, CTDSP2, SEMA3F,
GNAT1, ARPC5L, CENPA, ADAM15, NSUN6, MAGI2, MAP2K1, RBM5, KHK, PITPNM2, MAPRE3, RPL4, VKORC1, CYP2D7, ZBTB3, SAMD8, TNKS, AMT, PRKN, ARB2A, BCKDK, PHF2, SORCS3, TTC9C, NOP14,
AMIGO3, ERBB3, CAMKV, SPEG, DIS3L, TCF4, MUSTN1, SOX5, TIPIN, STX4, CCDC17, GPBP1L1, MST1L, UQCC5, RNF123, SNRPC, APEH, MTRFR, GRK4, HNRNPUL2, PBRM1, CPNE7, TAF5, METTL1, GXYLT1,
ZGPAT, MAD1L1, MON1A, ARHGAP15, CYP2D6, RERE, EXD2, ZNF585B, LAMA2, SND1, RILPL2, ILRUN, MST1, CGREF1, TRAIP, ROBO2, BLTP3A, APOE, GMEB2, GLT8D1, ABHD1, NRXN1, TSFM, DOP1A, RAB19,
ARL5B, PRR16, APOC1, BSCL2, PDCL2, PPP2R3A, SNAP91, XKR6, MTMR9, ZPBP, CALN1, FRS3, BSN, OGFOD2, AGBL5, KLHL27, BMAL1, MSRA, ALDH1A2, SNAPC5, ESR1, DCC, ILDR2, MIER3, STIMATE,
POU5F2, BPTF, SLC39A8, CACNB2, RBM6, JADE2, ZNF420, SFMBT1, SPCS1, EEF1AKMT3, AKAP10, CLOCK, IP6K1, RHOA, EMILIN1, PGM3, SNX13, PINX1, ITIH4, SCAI, MSL2, GMPPB, TMEM69, ZNF668, GOLGA1,
INA, LAMB2, DCAF5, MPHOSPH9, GNL3, LIME1, SOX7, MTF1, DAG1, CPSF6, DRD2, MAPKAP1, ZBTB46, SULF2, DPYSL5, MLLT10, KMT5A, TMEM214, LSAMP, AKT3, MST1R, SPAST, CLCF1, RABEPK, NUCB2,
L3MBTL3, GPX1, ITPR3, UBA7, SLC30A6, AUTS2, FOXP2

Study: PMC10055465
